RNA polymerase I core promoter sequence-specific DNA binding
Xenopus tropicalis, Gene Ontology annotations

Binding to a regulatory region composed of the transcription start site and binding sites for transcription factors of the RNA polymerase I transcription machinery. This site is often referred to as the CORE element. In mammalian cells, the CORE element functions in conjunction with the Upstream Control Element (UCE), while in fungi, protozoa, and plants, the CORE element functions without a UCE.

Identifier: GO:0001164
Synonyms: RNA polymerase I CORE element sequence-specific DNA binding
Parent terms: is a core promoter sequence-specific DNA binding; is a RNA polymerase I transcription regulatory region sequence-specific DNA binding
Aspect: molecular function
Evidence codes: IBA biological aspect of ancestor; IEA electronic annotation; ISS sequence or structural similarity

Genes annotated directly (4):
- LOC101734916 (nucleolar transcription factor 1-A): enables, IBA
- taf1b (TATA-box binding protein associated factor, RNA polymerase I, B): enables, IEA; ISS; IBA
- taf1c (TATA-box binding protein associated factor, RNA polymerase I subunit C): enables, IBA
- ubtf (upstream binding transcription factor): enables, IBA
